negative regulation of mitotic recombination
Drosophila melanogaster, Gene Ontology annotations

Any process that inhibits or decreases the rate of DNA recombination during mitosis.

Identifier: GO:0045950
Synonyms: down regulation of mitotic recombination; down-regulation of mitotic recombination; downregulation of mitotic recombination
Parent terms: is a regulation of mitotic recombination; is a negative regulation of DNA recombination
Regulates: negatively regulates mitotic recombination
Aspect: biological process
Evidence codes: IMP mutant phenotype

Genes annotated directly (3):
- Cap-D3 (Chromosome associated protein D3): involved in, IMP PMID:24204294
- Fancm (Fanconi anemia group M helicase): involved in, IMP PMID:27466228
- WRNexo (WRN exonuclease): involved in, IMP PMID:18346216
